GO term: UDP-glucose:glycoprotein glucosyltransferase activity
Species: Arabidopsis thaliana
Database: Gene Ontology annotations
Description: Catalysis of the addition of UDP-glucose on to asparagine-linked (N-linked) oligosaccharides of the form Man7-9GlcNAc2 on incorrectly folded glycoproteins.
Identifier: GO:0003980
Synonyms: UGGT activity
Parent terms: is a UDP-glucosyltransferase activity
Aspect: molecular function
Evidence codes: IBA biological aspect of ancestor; IEA electronic annotation

Genes annotated directly (1):
- EBS1 (EMS-MUTAGENIZED BRI1 SUPPRESSOR 1): enables, IEA; IBA
